Mounier-Kuhn syndrome
Homo sapiens, Enrichr library Rare Diseases AutoRIF ARCHS4 Predictions

Set type: genes associated with a disease
Resource: https://amp.pharm.mssm.edu/geneshot/

Genes (200):
PSTPIP1, NIN, KDM2A, GRK6, GPSM3, UPF1, MNDA, ARHGAP4, MAP3K5, PTPRC, DENND4B, TYK2, ARHGEF1, LRRK2, ITGAX, LITAF, TLR4, CORO1A, RIN3, ZDHHC18, ADIPOR1, APOBR, DPEP2, HCK, FOXO4,
TLR1, CTSS, LRCH4, TMEM63A, UNC13D, SORL1, LRRC25, ARHGAP27, PPP6R1, DOCK8, FGR, SLC12A9, PIK3R5, FPR2, ADCY7, ITGAL, NCKAP1L, TMEM154, ARAP1, DHX34, SMCHD1, LCP1, ADAM8, VSIR, HLA-E,
FPR1, LYN, P2RY13, CYTH4, PLCB2, ALOX5, NCF2, JAML, XPO6, AKNA, TEP1, ARHGEF18, AC013264.1, EHBP1L1, TRAPPC14, ADGRE5, PPM1M, EFHD2, APBB1IP, XAB2, DENND3, TXNIP, MAP3K3, KLF13, MYO9B,
MYO1F, FGL2, SIRPB1, STAT6, NADK, SUN2, HRH2, PTPRJ, IL6R, RASSF5, MPEG1, OGFRL1, R3HDM4, SIGLEC9, TLN1, RASA3, MCL1, TGFB1, NCF1B, SLC6A6, FGD3, GNAI2, SSH2, IGF2R, STK4,
GMIP, RBL2, RPS6KA1, RNF213, CORO7, GAK, OGFR, CCR3, AQP9, TRAPPC10, PNPLA6, ARHGAP25, PBX2, SIRPB2, DOCK2, CEACAM3, FAM53B, DOCK11, ABTB1, CCDC88C, SPI1, LILRA1, RASSF2, CR1, PLXNC1,
ELF4, FMNL1, HLA-B, NAMPT, BTN3A1, ABCA7, ARHGAP30, RASGRP2, GVINP1, SBNO2, ATG16L2, WIPF1, NLRC5, CFP, ARHGAP9, ETS1, EML3, RNF149, TNFRSF10C, TLR2, NFAM1, TMC8, TCIRG1, TLR8, STXBP2,
ATP2A3, RIPOR2, SMAP2, TMC6, GRK2, CSK, CCDC88B, ARHGAP45, IKZF1, GLT1D1, SH3BP1, VNN2, VASP, LYST, CPPED1, FYB1, AP5B1, RGS14, PREX1, SIPA1, CHST15, NBEAL2, TMEM71, DNM2, STAT5B,
EPB41, WAS, RESF1, CYTH1, HLA-A, TLR6, PCNX1, LILRB3, NIBAN1, CSF2RB, CDC42SE1, RNF166, PIK3CD, ARRB2, RXRA, CTB-133G6.1, THEMIS2, MXD1, EVI2B, SLC12A6, IL17RA, SELPLG, TRANK1, AOAH, HCLS1
